# skeletal myofibril assembly

Organism: Danio rerio
Source: FishEnrichr library Phenotype GeneRIF Predicted zscore
Set type: genes predicted for the term from their co-expression with genes already linked to it

Genes (86):
- actc2 (actin, alpha, cardiac muscle 2)
- actn3a (actinin alpha 3a)
- akt2 (AKT serine/threonine kinase 2)
- arxa (aristaless related homeobox a)
- ascl1b (achaete-scute family bHLH transcription factor 1b)
- atp1a2a (ATPase Na+/K+ transporting subunit alpha 2a)
- boc (BOC cell adhesion associated, oncogene regulated)
- capzb (capping actin protein of muscle Z-line subunit beta)
- cav1 (caveolin 1)
- cav3 (caveolin 3)
- cdh2 (cadherin 2, type 1, N-cadherin (neuronal))
- cdon (cell adhesion associated, oncogene regulated)
- chrnd (cholinergic receptor nicotinic delta subunit)
- col11a2 (collagen, type XI, alpha 2)
- col18a1a (collagen type XVIII alpha 1 chain a)
- col1a1b (collagen, type I, alpha 1b)
- col4a5 (collagen type IV alpha 5 chain)
- col4a6 (collagen, type IV, alpha 6)
- cxcl12b (C-X-C motif chemokine ligand 12b)
- dld (deltaD)
- dmd (dystrophin)
- dtnba (dystrobrevin, beta a)
- egfl6 (EGF like domain multiple 6)
- epha4a (eph receptor A4a)
- ewsr1a (EWS RNA binding protein 1a)
- fgfr2 (fibroblast growth factor receptor 2)
- flncb (filamin C, gamma b (actin binding protein 280))
- fras1 (Fraser extracellular matrix complex subunit 1)
- frem3 (Fras1 related extracellular matrix 3)
- gamt (guanidinoacetate N-methyltransferase)
- gatm (glycine amidinotransferase (L-arginine:glycine amidinotransferase))
- gja2 (gap junction protein, alpha 2)
- gpib (glucose-6-phosphate isomerase b)
- hoxc9a (homeobox C9a)
- hsp90aa1.1 (heat shock protein 90 alpha family class A member 1, tandem duplicate 1)
- isl2a (ISL LIM homeobox 2a)
- itgb1a (integrin subunit beta 1a)
- jam3b (junctional adhesion molecule 3b)
- lfng (LFNG O-fucosylpeptide 3-beta-N-acetylglucosaminyltransferase)
- lrrc39 (leucine rich repeat containing 39)
- mdka (midkine a)
- mef2ca (myocyte enhancer factor 2ca)
- meis1b (Meis homeobox 1 b)
- meis3 (myeloid ecotropic viral integration site 3)
- msrb3 (methionine sulfoxide reductase B3)
- mybpc1 (myosin binding protein C1)
- mybpc2b (myosin binding protein Cb)
- myh10 (myosin, heavy chain 10, non-muscle)
- myhz2 (myosin, heavy polypeptide 2, fast muscle specific)
- mylpfa (myosin light chain, phosphorylatable, fast skeletal muscle a)
- myo18aa (myosin XVIIIAa)
- myo18ab (myosin XVIIIA b)
- naca (nascent polypeptide associated complex subunit alpha)
- neurog1 (neurogenin 1)
- ngs (notochord granular surface)
- nme2b.2 (NME/NM23 nucleoside diphosphate kinase 2b, tandem duplicate 2)
- notch3 (notch receptor 3)
- pdlim7 (PDZ and LIM domain 7)
- plod1a (procollagen-lysine, 2-oxoglutarate 5-dioxygenase 1a)
- pou3f2b (POU class 3 homeobox 2b)
- ppp2r3a (protein phosphatase 2, regulatory subunit B'', alpha)
- ptch2 (patched 2)
- rab11a (RAB11a, member RAS oncogene family)
- rapsn (receptor-associated protein of the synapse, 43kD)
- rbm24b (RNA binding motif protein 24b)
- rock2a (rho-associated, coiled-coil containing protein kinase 2a)
- rpl5a (ribosomal protein L5a)
- rtn4a (reticulon 4a)
- sgca (sarcoglycan, alpha)
- smad1 (SMAD family member 1)
- smyd1a (SET and MYND domain containing 1a)
- smyd1b (SET and MYND domain containing 1b)
- smyhc1 (slow myosin heavy chain 1)
- sox9a (SRY-box transcription factor 9a)
- stac3 (SH3 and cysteine rich domain 3)
- styxl2 (serine/threonine/tyrosine interacting like 2)
- tmod4 (tropomodulin 4 (muscle))
- tnni2a.4 (troponin I type 2a (skeletal, fast), tandem duplicate 4)
- tnnt2c (troponin T2c, cardiac)
- tnnt3a (troponin T type 3a (skeletal, fast))
- trim63a (tripartite motif containing 63a)
- unc45b (unc-45 myosin chaperone B)
- vdac2 (voltage-dependent anion channel 2)
- yap1 (Yes1 associated transcriptional regulator)
- zeb1b (zinc finger E-box binding homeobox 1b)
- znf503 (zinc finger protein 503)
